Fatty acid synthases (FAS)
Drosophila melanogaster, FlyBase gene groups

Identifier: FBgg0001167
Parent terms: subgroup of Non-aminoacyl acyltransferases (NAAAT)

Members (3):
- FASN1 (Fatty acid synthase 1)
- FASN2 (Fatty acid synthase 2)
- FASN3 (Fatty acid synthase 3)
